Pathway: ADP-ribosylation pathway, cyclic ribosylation
Species: Rattus norvegicus
Database: Rat Genome Database Pathway Ontology annotations
Description: Cyclic ADP-ribosylation leads to the formation of second messengers with important roles in calcium signaling.
Identifier: PW:0002583
Parent terms: is a nicotinamide adenine nucleotide utilization pathway
Evidence codes: ISO sequence orthology

Genes annotated directly (2):
- Bst1 (bone marrow stromal cell antigen 1): ISO PMID:23576305
- Cd38 (CD38 molecule): ISO PMID:23576305
